# Small Intestine-monocyte

Organism: Homo sapiens
Source: Enrichr library Tabula Sapiens
Set type: marker genes of a cell type
Resource: https://tabula-sapiens-portal.ds.czbiohub.org/

Genes (100):
- ACTG1 (actin gamma 1)
- ANK3 (ankyrin 3)
- ANXA1 (annexin A1)
- ATF3 (activating transcription factor 3)
- B2M (beta-2-microglobulin)
- BTG1 (BTG anti-proliferation factor 1)
- BTG2 (BTG anti-proliferation factor 2)
- CALM1 (calmodulin 1)
- CALM2 (calmodulin 2)
- CCL2 (C-C motif chemokine ligand 2)
- CD9 (CD9 molecule)
- CEBPD (CCAAT enhancer binding protein delta)
- CLU (clusterin)
- CRYAB (crystallin alpha B)
- CST3 (cystatin C)
- DDX5 (DEAD-box helicase 5)
- DNAJA1 (DnaJ heat shock protein family (Hsp40) member A1)
- DNAJB1 (DnaJ heat shock protein family (Hsp40) member B1)
- DST (dystonin)
- EEF1A1 (eukaryotic translation elongation factor 1 alpha 1)
- EGR1 (early growth response 1)
- EIF1 (eukaryotic translation initiation factor 1)
- FOS (Fos proto-oncogene, AP-1 transcription factor subunit)
- FOSB (FosB proto-oncogene, AP-1 transcription factor subunit)
- FTH1 (ferritin heavy chain 1)
- FTL (ferritin light chain)
- GADD45B (growth arrest and DNA damage inducible beta)
- H3-3B (H3.3 histone B)
- HLA-E (major histocompatibility complex, class I, E)
- HNRNPA2B1 (heterogeneous nuclear ribonucleoprotein A2/B1)
- HSP90AA1 (heat shock protein 90 alpha family class A member 1)
- HSP90AB1 (heat shock protein 90 alpha family class B member 1)
- HSPA1A (heat shock protein family A (Hsp70) member 1A)
- HSPA1B (heat shock protein family A (Hsp70) member 1B)
- HSPA8 (heat shock protein family A (Hsp70) member 8)
- HSPE1 (heat shock protein family E (Hsp10) member 1)
- HSPH1 (heat shock protein family H (Hsp110) member 1)
- IER2 (immediate early response 2)
- IER3 (immediate early response 3)
- IGFBP7 (insulin like growth factor binding protein 7)
- IRF1 (interferon regulatory factor 1)
- JUN (Jun proto-oncogene, AP-1 transcription factor subunit)
- JUND (JunD proto-oncogene, AP-1 transcription factor subunit)
- KLF4 (KLF transcription factor 4)
- KLF9 (KLF transcription factor 9)
- LGALS1 (galectin 1)
- LGI4 (leucine rich repeat LGI family member 4)
- LMNA (lamin A/C)
- MAFF (MAF bZIP transcription factor F)
- MARCKS (myristoylated alanine rich protein kinase C substrate)
- MT-ATP6 (mitochondrially encoded ATP synthase 6)
- MT-CO1 (mitochondrially encoded cytochrome c oxidase I)
- MT-CO2 (mitochondrially encoded cytochrome c oxidase II)
- MT-CO3 (mitochondrially encoded cytochrome c oxidase III)
- MT-CYB (mitochondrially encoded cytochrome b)
- MT-ND1 (mitochondrially encoded NADH dehydrogenase 1)
- MT-ND2 (mitochondrially encoded NADH dehydrogenase 2)
- MT-ND3 (mitochondrially encoded NADH dehydrogenase 3)
- MT-ND4 (mitochondrially encoded NADH dehydrogenase 4)
- MT-ND5 (mitochondrially encoded NADH dehydrogenase 5)
- MT2A (metallothionein 2A)
- NFKBIA (NFKB inhibitor alpha)
- NNMT (nicotinamide N-methyltransferase)
- NR4A1 (nuclear receptor subfamily 4 group A member 1)
- NRXN1 (neurexin 1)
- PDK4 (pyruvate dehydrogenase kinase 4)
- PLP1 (proteolipid protein 1)
- PMEPA1 (prostate transmembrane protein, androgen induced 1)
- PTMA (prothymosin alpha)
- RCAN1 (regulator of calcineurin 1)
- RHOB (ras homolog family member B)
- RPL11 (ribosomal protein L11)
- RPL21 (ribosomal protein L21)
- RPL28 (ribosomal protein L28)
- RPL3 (ribosomal protein L3)
- RPL30 (ribosomal protein L30)
- RPL32 (ribosomal protein L32)
- RPL37A (ribosomal protein L37a)
- RPL41 (ribosomal protein L41)
- RPLP1 (ribosomal protein lateral stalk subunit P1)
- RPS14 (ribosomal protein S14)
- RPS18 (ribosomal protein S18)
- RPS19 (ribosomal protein S19)
- RPS27 (ribosomal protein S27)
- S100A10 (S100 calcium binding protein A10)
- S100A6 (S100 calcium binding protein A6)
- SCN7A (sodium voltage-gated channel alpha subunit 7)
- SOCS3 (suppressor of cytokine signaling 3)
- SOX4 (SRY-box transcription factor 4)
- SPARC (secreted protein acidic and cysteine rich)
- SPARCL1 (SPARC like 1)
- TCIM (transcriptional and immune response regulator)
- TIMP3 (TIMP metallopeptidase inhibitor 3)
- TMSB10 (thymosin beta 10)
- TMSB4X (thymosin beta 4 X-linked)
- TPT1 (tumor protein, translationally-controlled 1)
- TUBA1A (tubulin alpha 1a)
- VIM (vimentin)
- ZFP36 (ZFP36 zinc finger CCCH-type)
- ZFP36L1 (ZFP36 like 1 zinc finger CCCH-type)
